Gene list: PC-3_[JPC-3]
Species: Homo sapiens
Database: Harmonizome dataset COSMIC Cell Line Gene Mutation Profiles
Description: cell line derived from -666 (Catalogue of Somatic Mutations In Cancer)
Set type: cell line
Association: gene-cell line associations by mutation of gene in cell line
Measurement: gene mutation by data aggregation

Genes (540):
SMARCC1, RBM47, MAEL, NOTCH2NLA, GCKR, FZD6, FOXC1, UNC5CL, MOSPD3, WNT7B, CCDC144A, H3C8, KCNQ3, BEST1, CDS1, CTNND2, KRT74, LRFN2, ARHGEF5, NDST3, H1-2, CDCP1, CUEDC2, SFXN4, RYR2,
POLR3GL, DDC, NEFH, ZIK1, USP8, SPATA31A6, BSN, RUNDC3A, TCEANC2, OLFML2A, MRPS9, SLC16A3, FAM171B, MAMDC4, SENP5, PKHD1, TBC1D21, CD302, TIGD7, MAGEC1, AK9, RGS22, PRAMEF1, NNT, RBMXL3,
KIAA1671, TBC1D20, IFT27, PTPRN2, CEP350, FBXL2, TMEM51, GPRASP2, HLA-C, SLC4A3, SYNE1, SETD1B, NFRKB, AMHR2, RGP1, DUS3L, ACBD4, PRSS37, BMP2KL, SAMHD1, GRM3, UNC93A, MST1, ZNF732, SLC29A4,
FTMT, FAM133B, IAH1, STAB2, TLR3, COL11A2, MUC16, SLC44A5, MGMT, WDR87, NHERF1, KIF1A, STARD9, ARHGEF17, MAP3K9, BRD10, ZNF648, NUCLEOLIN, SEMA4G, PLPPR5, PKDREJ, ZNF345, ADAMTSL3, NFASC, PCLO,
CATSPERB, CSPG4, LYPD5, RBM28, HMCN1, ADGRG4, MPEG1, POLR3A, GABRQ, IQCF2, TAAR2, MYNN, DSP, ALDH3B2, KMT2C, ATP13A1, KRTAP10-2, RNF111, DISP3, PCDHA5, LRRC8C, FASTKD1, IFIT3, OBSCN, ACOT12,
FCRL5, ARAP1, TEX15, FGD4, MCM10, STARD8, MYH10, PEX7, HMMR, CCDC88C, PCDHB3, GRM8, COL19A1, HS6ST1, PNMA8A, FN1, TTF1, RP1, TDRD12, LAMB4, ZNF263, COL22A1, AHCTF1, NHERF4, OR10J3,
SLC9A9, MYO5C, ATM, KIRREL3, PTCD1, CCDC144BP, ZNF324, UBR1, PAIP1, HUS1B, WDR43, OFCC1, LRFN5, PARP4, ADAMTS19, ZSCAN20, ZNF516, COL24A1, GOLGA8A, ECI1, FBXO41, CNTRL, SELENOP, GIPC2, ACAD11,
PDE4DIP, HDC, IGSF3, ILDR1, AGL, UGT3A1, OR2G2, AHI1, DNAH8, INMT, TBL3, LAMC3, ADAMTS7, POLR1B, ENDOU, AGBL5, ZNF521, ZNF250, ZNF248, GRM4, MUC12, GLI2, PHKA1, WASF3, LIPI,
EPB41L3, IFNAR2, IRAK2, XDH, DIP2C, CDK7, CSMD3, AREL1, CCDC85A, LIMCH1, PSEN2, RNF44, NCOA1, ADAM21, EFR3A, CCDC74A, GLB1L2, RAI1, HOXB6, ZNF217, BPNT2, HOXA3, ASB18, ARHGAP36, HEPH,
SEC13, PIDD1, DOCK8, OR5T1, TOPBP1, CTSS, DCHS2, MKI67, MFSD2B, NOTCH1, CAND2, JAKMIP2, CDKL4, ABCA12, FCGBP, CTPS1, IMPG1, SLITRK5, DDX17, BRINP2, AHNAK2, GOLGA8IP, GOLGB1, ZFP64, PCDHA1,
UPK1A, ZNF804B, TGM4, DHH, CNTN5, LCP2, HHIP, COLEC12, CC2D1A, ZNF730, GUCY1A2, ANKRD36C, NBAS, GTF3C3, NMUR2, MCF2, PROKR2, ANK3, OR2L8, ANKHD1-EIF4EBP3, TLR5, ZNF106, SETMAR, APOB, ITGAD,
COL6A6, BCL6B, EGFR, NUTM2G, COLEC11, ELFN1, CROT, ACTN2, KRT75, KCNK10, CCS, ADAMTS9, HIGD1B, MORC1, FAM124B, SMAD6, CDH2, SRCAP, COL16A1, MLIP, KYNU, SERPINB12, PDGFRB, CLEC1B, CACNA1B,
EIF4G1, SERBP1, DOCK2, FNDC7, CDX4, TDP2, CCDC146, FLACC1, ADGRL2, CEP152, THSD7A, SOX13, ZNF682, GLDC, ENO4, OR2B11, SLC16A10, TTN, DTL, RAP1A, ULK4, TOR1AIP1, NENF, SRGAP3, SAFB,
KIAA1549, ROS1, PCDHA6, ATP4A, PCDH12, TGM3, HRNR, NIN, FMO3, FBXO30, PYCR2, ZNF275, HLA-DQA1, SERPINA3, ZNF423, ZNF644, OR13A1, BCL9L, CD1D, OR10H4, PCDHGA7, TP53, SLC3A1, NOX4, SLC41A1,
HTR2B, RIBC2, SCN5A, SRRT, VWA3A, CRELD1, GARIN1B, ERAP1, SOX8, FBXO36, DNAH1, GSTM2, CCDC152, MRPL39, KL, FOXJ1, QDPR, TOPORS, ANKHD1, SPTBN4, ARMC7, LILRA6, SPAG7, RNF145, ANKRD13D,
UNC79, TMEM94, POC1B, NBEA, PEAK1, SPTA1, RBM15, GOLGA6C, BRD1, TAOK2, RYR3, ZNF554, SLC4A2, OR51B2, RNASEL, SLTM, DNAH6, STT3A, SPC24, HSPA1L, TAS1R3, HSPD1, ZNF41, SAMD14, ABCB6,
CISH, ARL16, FLG, OR4D5, DLC1, DNAJB4, NEURL4, KIAA1210, SALL4, PSG8, ZNF528, TRIM49, ZFC3H1, KMT2E, CALCRL, TMEM43, FLNA, OR5K4, BAZ2B, SCFD1, RHPN2, MIP, MYO15A, PLEKHG4, SLC25A31,
EYS, SEC16A, SKIC3, NCAM1, SCN7A, MEX3B, IRF5, MAP3K11, IQCF1, RUBCN, KRABD5, YBX1, SERTAD4, PLA2G4F, SLC1A7, ZZZ3, AAK1, PCDHGC5, EPPK1, CCDC28A, MYRIP, HSD17B1, ABHD14A, ARID3A, FHIP1A,
NBEAL1, PLAUR, BRD9, COL4A4, OSBPL6, PRELID1, TAF1, CDH19, HYCC1, EPHA7, SLC5A1, SUN2, PCDH15, FNIP2, TOGARAM1, ALAS2, ABCA6, CST2, ZNF687, SEC14L3, TUBA3C, VPS13B, KATNIP, LRPPRC, ADAMTS20,
DISP2, TRMT2B, RECQL5, TJP2, UGT3A2, OR2T33, EARS2, ZDHHC9, ROBO2, SH2D7, SYT1, INSRR, FSTL5, ADAMDEC1, OR13C4, ARID2, VARS1, CNNM2, ZNF491, TMEM97, SYT16, PCMTD1, PLAU, PHKG1, ZNF525,
UNC13B, FCSK, MIOS, OSBPL5, GPR4, TPTE, ZNF821, CRLF3, DDX6, IFT54, KRT14, COL28A1, ITGB6, CHST15, PAX7, HBG2, XPO4, UBAC2, TPO, CRIPAK, SLC27A5, TMPRSS7, NEXMIF, KCNQ1, L1TD1,
GOLGA6D, GPR50, TBX21, ERVW-1, ANAPC4, SIPA1L1, AMOT, PRKD3, DNAJB8, SLITRK3, ADAMTS15, CFAP70, LONP1, MUC4, IGFL4
